Disease: Epidermolysis bullosa with pyloric atresia
Species: Homo sapiens
Database: DisGeNET, all sources
UMLS: C1856934
Class: Disease or Syndrome

Score 0.3 or more (3):
ITGB4, ITGA6, PLEC

Score 0.1 to 0.3 (1):
GALK1

Score below 0.1, mostly text-mined (3):
- FN1 (fibronectin 1)
- NAT9 (N-acetyltransferase 9)
- BHLHE23 (basic helix-loop-helix family member e23)
